mitochondrial outer membrane
Schizosaccharomyces pombe, Gene Ontology annotations

The outer, i.e. cytoplasm-facing, lipid bilayer of the mitochondrial envelope.

Identifier: GO:0005741
Synonyms: mitochondrion outer membrane; outer mitochondrial membrane; outer mitochondrion membrane
Parent terms: is a mitochondrial membrane; is a organelle outer membrane
Child terms with annotated genes: extrinsic component of mitochondrial outer membrane (2); cytoplasmic side of mitochondrial outer membrane (21); outer mitochondrial membrane protein complex (18)
Aspect: cellular component
Evidence codes: EXP inferred from experiment; IBA biological aspect of ancestor; IDA direct assay; IEA electronic annotation; ISO sequence orthology; ISS sequence or structural similarity; TAS traceable author statement

Genes annotated directly (17):
- fis1 (protein Fis1): is active in, IBA | located in, IEA
- tcd1 (Moeb/ThiF domain-containing protein): is active in, ISO | located in, IEA
- opa3 (mitochondrial outer membrane lipid metabolism regulator Opa3): is active in, TAS PMID:20372962
- gem1 (ERMES complex GTPase subunit Gem1): is active in, IBA | located in, IEA; ISS
- por1 (voltage-dependent anion channel protein): is active in, ISO; IBA | located in, IEA; ISS
- mim1 (MIM complex subunit Mim1): located in, IEA; ISS
- tom70 (TOM complex subunit Tom70): is active in, IBA | located in, ISS; IEA
- fzo1 (dynamin-like GTPase fzo1): is active in, IBA | located in, IEA
- atg43 (mitophagy receptor Atg43): is active in, EXP PMID:33138913 | located in, IEA
- cbr1 (cytochrome b5 reductase): is active in, ISO | located in, ISS; IEA
- dnm1 (dynamin-related GTPase Dnm1): is active in, ISO | located in, IEA
- mgl1 (serine hydrolase): is active in, ISO | located in, ISS; IEA
- tom7 (mitochondrial TOM complex subunit Tom7): is active in, IBA | located in, IEA
- mrz1 (ubiquitin-protein ligase E3): is active in, IDA PMID:36088506
- emr1 (ermes regulator Emr1): is active in, IDA PMID:33483504 | located in, IEA
- ugo1 (transport protein Ugo1): is active in, ISO | located in, IEA
- SPOM_SPAC12B10.01C (ubiquitin-protein ligase E3): is active in, IDA PMID:38272226

Genes annotated directly: located in, IEA (16):
aif1, ccr1, cdc48, cyc2, mdm10, mdm12, mdm34, mdv1, mtx1, mtx2, puf3, sen2, tom20, tom22, tom40, tom5

Genes annotated directly: located in, ISS; IEA (5):
cys12, ayr1, mim2, pis1, sam50

Genes annotated directly: is active in, IBA (8):
fun14 nca2 SPOM_SPBC32F12.07C tsp0 vps1301 vps1302 xdj1 yta4

Genes annotated directly: is active in, ISO (4):
alo1, cho1, gut2, SPOM_SPAC4F10.17

Further genes annotated to more specific terms (16):
SPOM_SPBC11C11.06C, num1, pth2, sen54, pgc1, ubp11, sen34, hxk1, dml1, mmm1, npl4, hxk2, mmb1, vms1, cab5, pfk1
